female sex determination
Danio rerio, ZFIN single-gene phenotypes, by affected structure or process

The specification of female sex of an individual organism.

Identifier: GO:0030237
Parent terms: is a sex determination; part of multicellular organism development
Child terms with annotated genes: female germ-line sex determination (2)
Aspect: biological process

Genes whose perturbation gives this phenotype (31):
- ar (androgen receptor): (decreased occurrence) ar<uab105/+> (AB) ZDB-PUB-171223-7; (increased occurrence) ar<uab105/uab105> (AB) ZDB-PUB-171223-7
- bmp15 (bone morphogenetic protein 15): (decreased process quality) bmp15<uc31/uc31>; uc02Tg ZDB-PUB-160920-3
- brca2 (BRCA2 DNA repair associated): (decreased occurrence) brca2<hg45/hg45> ZDB-PUB-181213-8; (arrested) brca2<hg5/hg5> ZDB-PUB-101027-46
- brip1 (BRCA1 interacting DNA helicase 1): (decreased occurrence) brip1<hg56/hg56> ZDB-PUB-181213-8; (decreased occurrence) brip1<hg57/hg57> ZDB-PUB-181213-8
- cyp11a1.2 (cytochrome P450 family 11 subfamily A member 1, tandem duplicate 2): (absent process) cyp11a1.2<ihb317/ihb317> (AB) ZDB-PUB-211222-9
- cyp17a1 (cytochrome P450 family 17 subfamily A member 1): (arrested) cyp17a1<ihb144/ihb144> (AB) ZDB-PUB-180913-14
- cyp19a1a (cytochrome P450 family 19 subfamily A member 1a): (absent process) cyp19a1a<umo5/umo5> ZDB-PUB-191231-32; (arrested) cyp19a1a<umo5/umo5> (AB) ZDB-PUB-161124-15; (disrupted) cyp19a1a<zf1031/zf1031> (AB) ZDB-PUB-170603-3; 1 more
- dnd1 (DND microRNA-mediated repression inhibitor 1): (decreased occurrence) dnd1<ma6/ma6> ZDB-PUB-170722-1
- e2f5 (E2F transcription factor 5): (disrupted) e2f5<ouc2021/ouc2021> ZDB-PUB-200403-138; (disrupted) e2f5<ouc2019/ouc2019> ZDB-PUB-200403-138; (disrupted) e2f5<ouc2020/ouc2020> ZDB-PUB-200403-138
- ercc4 (ERCC excision repair 4, endonuclease catalytic subunit): (decreased occurrence) ercc4<hg69/hg69> ZDB-PUB-181213-8; (decreased occurrence) ercc4<hg68/hg68> ZDB-PUB-181213-8
- fanca (FA complementation group A): (decreased occurrence) fanca<hg41/hg41> ZDB-PUB-181213-8; (decreased occurrence) fanca<hg40/hg40> ZDB-PUB-181213-8
- fancb (FA complementation group B): (decreased occurrence) fancb<hg42/hg42> ZDB-PUB-181213-8
- fancc (FA complementation group C): (decreased occurrence) fancc<hg43/hg43> ZDB-PUB-181213-8
- fancd2 (FA complementation group D2): (decreased occurrence) fancd2<hg47/hg47> ZDB-PUB-181213-8
- fance (FA complementation group E): (decreased occurrence) fance<hg48/hg48> ZDB-PUB-181213-8
- fancf (FA complementation group F): (decreased occurrence) fancf<hg50/hg50> ZDB-PUB-181213-8
- fancg (FA complementation group G): (decreased occurrence) fancg<hg53/hg53> ZDB-PUB-181213-8
- fanci (FA complementation group I): (decreased occurrence) fanci<hg54/hg54> ZDB-PUB-181213-8
- fancl (FA complementation group L): (decreased occurrence) fancl<hg59/hg59> ZDB-PUB-181213-8
- fancm (FA complementation group M): (decreased occurrence) fancm<hg61/hg61> ZDB-PUB-181213-8; (decreased occurrence) fancm<hg60/hg60> ZDB-PUB-181213-8
- figla (folliculogenesis specific bHLH transcription factor): (disrupted) figla<umo14/umo14> (AB) ZDB-PUB-180906-10
- gdf9 (growth differentiation factor 9): (decreased occurrence) WT + MO1-gdf9 ZDB-PUB-170217-5
- myoc (myocilin): (disrupted) myoc<ucl2/ucl2> (AB) ZDB-PUB-210213-9
- nr0b1 (nuclear receptor subfamily 0, group B, member 1): (increased occurrence) nr0b1<zf716/+> (AB) ZDB-PUB-160610-17; (arrested) nr0b1<zf716/zf716> (AB) ZDB-PUB-160610-17; (decreased occurrence) nr0b1<zf716/zf716> (AB) ZDB-PUB-160610-17
- palb2 (partner and localizer of BRCA2): (decreased occurrence) palb2<hg62/hg62> ZDB-PUB-181213-8
- pitx2 (paired-like homeodomain 2): (disrupted) pitx2<sny3/sny3> (AB/TU) ZDB-PUB-160615-2
- rad51c (RAD51 paralog C): (decreased occurrence) rad51c<hg65/hg65> ZDB-PUB-181213-8; (decreased occurrence) rad51c<hg64/hg64> ZDB-PUB-181213-8
- rbm46 (RNA binding motif protein 46): (disrupted) rbm46<zf3601/zf3601> ZDB-PUB-210202-22; (disrupted) rbm46<zf3600/zf3600> ZDB-PUB-210202-22
- slx4 (SLX4 structure-specific endonuclease subunit homolog (S. cerevisiae)): (decreased occurrence) slx4<hg67/hg67> ZDB-PUB-181213-8; (decreased occurrence) slx4<hg66/hg66> ZDB-PUB-181213-8
- ube2t (ubiquitin-conjugating enzyme E2T (putative)): (decreased occurrence) ube2t<hg70/hg70> ZDB-PUB-181213-8
- zar1 (zygote arrest 1): (arrested) zar1<gd5/gd5> (TU) ZDB-PUB-161204-2

Further genes annotated to more specific terms (1):
dmrt1
